Organism: Mus musculus
Source: miEAA, NPInter mature

microRNAs (4):
mmu-miR-6901-5p, mmu-miR-335-5p, mmu-miR-665-3p, mmu-miR-423-3p

microRNA set: NONMMUG024300
